thrombocyte differentiation
Mus musculus, Gene Ontology annotations

The process in which a relatively unspecialized myeloid precursor cell acquires the specialized features of a thrombocyte, a nucleated cell found in all vertebrates but mammals involved in hemostasis.

Identifier: GO:0002574
Parent terms: is a myeloid cell differentiation
Aspect: biological process
Evidence codes: IMP mutant phenotype

Genes annotated directly (1):
- Bap1 (Brca1 associated protein 1): involved in, IMP PMID:22878500
